GO0034599 cellular response to oxidative stress
Mus musculus, miEAA, miRWalk GO mature

microRNAs (10):
mmu-let-7b-5p, mmu-miR-139-5p, mmu-miR-15a-5p, mmu-miR-17-5p, mmu-miR-301b-3p, mmu-miR-34b-5p, mmu-miR-425-5p, mmu-miR-486a-5p, mmu-miR-541-5p, mmu-miR-696
